Relations of Homo sapiens RNY1 in curated interaction databases, through Pathway Commons

RNY1 interacts with CALR (BioGRID) [PMID 8666824]; RO60 (BioGRID) [PMID 8666824].